HIPK2
Homo sapiens, Harmonizome dataset PhosphoSitePlus Substrates of Kinases

homeodomain interacting protein kinase 2. This gene encodes a conserved serine/threonine kinase that is a member of the homeodomain-interacting protein kinase family. The encoded protein interacts with homeodomain transcription factors and many other transcription factors such as p53, and can function as both a corepressor and a coactivator depending on the transcription factor and its subcellular localization. Multiple transcript variants encoding different isoforms have been found for this gene. [provided by RefSeq, Nov 2011] (NCBI Entrez Gene Database, 28996)

Link: http://www.ncbi.nlm.nih.gov/gene/28996
Set type: kinase
Association: substrate-kinase associations from low-throughput or high-throughput phosphoproteomics data
Measurement: association by data aggregation

Genes (19):
CBX4, CDKN1B, CEBPB, CREB1, CTBP1, CTBP2, HIPK2, HMGA1, KLF3, MECP2, PAX6, PDX1, PML, PPM1D, RUNX1, SIAH2, TP53, TP63, ZBTB4
